Organism: Mus musculus
Source: miEAA, miRTarBase mature

microRNAs (1):
mmu-miR-140-5p

microRNA set: Ifit2
